Organism: Homo sapiens
Source: Harmonizome dataset GeneRIF Biological Term Annotations
Set type: biological term
Association: gene-biological term associations from literature-supported statements describing functions of genes
Measurement: association by literature curation

Genes (14):
- APP (amyloid beta precursor protein)
- ARHGEF1 (Rho guanine nucleotide exchange factor 1)
- CD59 (CD59 molecule (CD59 blood group))
- CDH1 (cadherin 1)
- CXCL12 (C-X-C motif chemokine ligand 12)
- HGF (hepatocyte growth factor)
- HSPB6 (heat shock protein family B (small) member 6)
- IL2 (interleukin 2)
- PLAU (plasminogen activator, urokinase)
- SUMO2 (small ubiquitin like modifier 2)
- TP53 (tumor protein p53)
- WWTR1 (WW domain containing transcription regulator 1)
- YY1AP1 (YY1 associated protein 1)
- ZBTB17 (zinc finger and BTB domain containing 17)

Gene list: sheet
